Congenital Central Hypoventilation Syndrome 1
Rattus norvegicus, Rat Genome Database disease ontology annotations

Identifier: DOID:9000270
Synonyms: CCHS1; congenital central hypoventilation syndrome 1 with or without Hirschsprung disease
Parent terms: is a congenital central hypoventilation syndrome
Evidence codes: ISO sequence orthology

Genes annotated directly (2):
- Ret (ret proto-oncogene): ISO from ClinVar PMID:10090908
- Phox2b (paired-like homeobox 2b): ISO from OMIM; ISO from ClinVar PMID:12631670
